# centrosome duplication

Organism: Gallus gallus
Source: Gene Ontology annotations
Aspect: biological process
Evidence codes: IBA biological aspect of ancestor; IEA electronic annotation; ISS sequence or structural similarity

The replication of a centrosome, a structure comprised of a pair of centrioles and peri-centriolar material from which a microtubule spindle apparatus is organized.

Genes annotated directly (2):
- CHORDC1 (cysteine and histidine rich domain containing 1): involved in, IBA
- NDE1 (nudE neurodevelopment protein 1): involved in, ISS

Genes annotated directly: involved in, IEA (8):
- ARHGEF10 (Rho guanine nucleotide exchange factor 10)
- BRCA2 (BRCA2, DNA repair associated)
- CCP110 (centriolar coiled-coil protein 110)
- CEP152 (centrosomal protein 152)
- CEP192 (centrosomal protein 192)
- ROCK2 (Rho associated coiled-coil containing protein kinase 2)
- SASS6 (SAS-6 centriolar assembly protein)
- USP33 (ubiquitin specific peptidase 33)

Further genes annotated to more specific terms (18):
CEP44 CETN4 CEP63 TCP10 PLK4 CDK2 CEP135 CENPJ CDK5RAP2 CETN2 CEP85 CCDC57 RTTN WDR90 POC1B C2CD3 DEUP1 KIAA0753

Identifier: GO:0051298
Synonyms: centrosome replication
Parent terms: is a cell cycle process; part of centrosome cycle
Child terms with annotated genes: centriole replication (21)
